# Revesz syndrome ORPHA:3088

Organism: Homo sapiens
Source: Enrichr library Orphanet Augmented 2021
Set type: genes associated with a disease
Resource: http://www.orphadata.org/

Genes (101):
CD244, SLAMF1, IGFLR1, FCMR, NCF1B, CD52, TIPE2, OSTF1, GMIP, APOL3, IRF9, TREX1, ARHGAP30, GRAP, PSME1, IL2RG, NOD2, SQOR, NKG7, CD79B, CASP1, CARD16, DOK2, TNFSF8, GZMH,
B3GALT4, CST7, TAGAP, ARID5A, GIMAP2, NFKBIA, CEACAM21, B2M, ADAM8, GMFG, RASAL3, GZMB, VNN2, CD27, OSM, BCL2A1, SELPLG, HCST, IRF2, PSMB10, FGR, TBC1D10C, TAP1, SELL, STX11,
TAPBPL, TINF2, LSP1, INPP5K, CD48, NECAP2, TRBC1, ALOX5AP, FERMT3, SIT1, BATF, ICAM3, LPXN, TNF, DPEP2, NCR3, RIPK3, PSTPIP1, CCR7, TRADD, CXCR3, ITGB2, CYTIP, TRAT1, CCL4,
CD2, ISG20, PSMB8, GPSM3, RHOG, MEI1, NCF1C, SASH3, TMEM71, TBX21, IRF7, S1PR4, TRAC, PTPRCAP, TRIM21, NCF4, IFI35, LTB, GBP2, P2RY10, ITGB7, LY96, MYD88, CNPPD1, PPM1M,
CLEC4A
